Set: EMI
Species: Homo sapiens
Database: Enrichr library Pfam Domains 2019
Set type: genes whose proteins contain a domain or belong to a family
Resource: https://pfam.xfam.org/

Genes (9):
- EMILIN3 (elastin microfibril interfacer 3)
- COL26A1 (collagen type XXVI alpha 1 chain)
- EGFL8 (EGF like domain multiple 8)
- EMID1 (EMI domain containing 1)
- EMILIN2 (elastin microfibril interfacer 2)
- MMRN2 (multimerin 2)
- EMILIN1 (elastin microfibril interfacer 1)
- EGFL7 (EGF like domain multiple 7)
- MMRN1 (multimerin 1)
